Set: protein K11-linked ubiquitination
Species: Homo sapiens
Database: Harmonizome dataset GO Biological Process Annotations 2023
Description: A protein ubiquitination process in which ubiquitin monomers are attached to a protein, and then ubiquitin polymers are formed by linkages between lysine residues at position 11 of the ubiquitin monomers. K11-linked polyubiquitination targets the substrate protein for degradation. The anaphase-promoting complex promotes the degradation of mitotic regulators by assembling K11-linked polyubiquitin chains. (Gene Ontology, GO_0070979)
Link: http://amigo.geneontology.org/amigo/term/GO_0070979
Set type: biological process
Association: gene-biological process associations from curated gene annotations
Measurement: association by literature curation

Genes (30):
- UBE2A (ubiquitin conjugating enzyme E2 A)
- ANAPC4 (anaphase promoting complex subunit 4)
- UBE2B (ubiquitin conjugating enzyme E2 B)
- UBE2T (ubiquitin conjugating enzyme E2 T)
- UBE2D4 (ubiquitin conjugating enzyme E2 D4)
- ANAPC1 (anaphase promoting complex subunit 1)
- ANAPC11 (anaphase promoting complex subunit 11)
- RNF4 (ring finger protein 4)
- UBE2E3 (ubiquitin conjugating enzyme E2 E3)
- UBE2L3 (ubiquitin conjugating enzyme E2 L3)
- ANAPC2 (anaphase promoting complex subunit 2)
- CDC23 (cell division cycle 23)
- UBE2C (ubiquitin conjugating enzyme E2 C)
- AREL1 (apoptosis resistant E3 ubiquitin protein ligase 1)
- ANAPC7 (anaphase promoting complex subunit 7)
- FZR1 (fizzy and cell division cycle 20 related 1)
- ANAPC13 (anaphase promoting complex subunit 13)
- UBE2H (ubiquitin conjugating enzyme E2 H)
- RNF26 (ring finger protein 26)
- UBE2S (ubiquitin conjugating enzyme E2 S)
- CDC16 (cell division cycle 16)
- UBE2D3 (ubiquitin conjugating enzyme E2 D3)
- PRKN (parkin RBR E3 ubiquitin protein ligase)
- CDC26 (cell division cycle 26)
- CDC27 (cell division cycle 27)
- UBE2W (ubiquitin conjugating enzyme E2 W)
- UBE2L5 (ubiquitin conjugating enzyme E2 L5)
- ANAPC10 (anaphase promoting complex subunit 10)
- UBE2E2 (ubiquitin conjugating enzyme E2 E2)
- ANAPC5 (anaphase promoting complex subunit 5)
